pectoral fin musculature (part 2 of 2)
Danio rerio, Alliance of Genome Resources curated wild-type expression

Musculature that is part of the pectoral fin.

Identifier: ZFA:0000563
Parent terms: is a anatomical entity; is a fin musculature; part of pectoral fin
Child terms with annotated genes: primitive pectoral fin adductor (5)
Aspect: zebrafish anatomy

Genes expressed here, continued:
- mcm4: (Hatching:Long-pec, RNA in situ); (Pharyngula:High-pec, RNA in situ)
- mdh1aa: (Hatching:Long-pec, RNA in situ); (Pharyngula:High-pec, RNA in situ)
- mdh2: (Pharyngula:High-pec, RNA in situ); (Hatching:Long-pec, RNA in situ); 1 more
- me2: (Pharyngula:High-pec, RNA in situ); (Hatching:Long-pec, RNA in situ)
- me3: (Pharyngula:High-pec, RNA in situ); (Hatching:Long-pec, RNA in situ)
- mef2ca (myocyte enhancer factor 2ca): (Pharyngula:High-pec, RNA in situ); (Hatching:Long-pec, RNA in situ) PMID:24844180; 1 more
- meig1: (Hatching:Long-pec, RNA in situ); (Pharyngula:High-pec, RNA in situ)
- meis1a: (Pharyngula:Prim-15, RNA in situ); (Pharyngula:Prim-25, RNA in situ)
- meis1b: (Pharyngula:Prim-15, RNA in situ); (Pharyngula:Prim-25, RNA in situ)
- met: (Pharyngula:Prim-25, RNA in situ) PMID:17007832; (Hatching:Long-pec, RNA in situ); 1 more
- mibp2: (Pharyngula:Prim-15, RNA in situ); (Pharyngula:Prim-25, RNA in situ)
- mical2b: (Pharyngula:High-pec, RNA in situ); (Hatching:Long-pec, RNA in situ)
- mki67: (Pharyngula:Prim-25, RNA in situ); (Pharyngula:Prim-15, RNA in situ)
- mlf1: (Hatching:Long-pec, RNA in situ); (Pharyngula:High-pec, RNA in situ)
- mmp14a: (Pharyngula:High-pec, RNA in situ); (Hatching:Long-pec, RNA in situ)
- mns1: (Pharyngula:High-pec, RNA in situ); (Hatching:Long-pec, RNA in situ)
- mpc2b: (Pharyngula:High-pec, RNA in situ); (Hatching:Long-pec, RNA in situ)
- mpzl2b: (Pharyngula:High-pec, RNA in situ); (Pharyngula:Prim-25, RNA in situ); 2 more
- mrpl12 (mitochondrial ribosomal protein L12): (Hatching:Long-pec, RNA in situ); (Pharyngula:High-pec, RNA in situ)
- mrpl37: (Hatching:Long-pec, RNA in situ); (Pharyngula:High-pec, RNA in situ)
- msh6: (Pharyngula:High-pec, RNA in situ); (Pharyngula:Prim-15, RNA in situ); 2 more
- msrb1a: (Pharyngula:Prim-15, RNA in situ); (Pharyngula:Prim-25, RNA in situ)
- msx1a: (Hatching:Long-pec, RNA in situ); (Pharyngula:Prim-15, RNA in situ); 2 more
- mt-atp8: (Pharyngula:High-pec, RNA in situ); (Pharyngula:Prim-25, RNA in situ); 2 more
- mt-nd2: (Pharyngula:Prim-25, RNA in situ); (Pharyngula:Prim-15, RNA in situ); 2 more
- mtfr2: (Pharyngula:Prim-25, RNA in situ); (Pharyngula:Prim-15, RNA in situ)
- mthfd1b: (Pharyngula:High-pec, RNA in situ); (Hatching:Long-pec, RNA in situ)
- mtr: (Pharyngula:High-pec, RNA in situ); (Pharyngula:Prim-25, RNA in situ); 2 more
- mvp (major vault protein): (Pharyngula:High-pec, RNA in situ); (Hatching:Long-pec, RNA in situ)
- mybbp1a: (Hatching:Long-pec, RNA in situ); (Pharyngula:Prim-15, RNA in situ); 2 more
- mybphb: (Hatching:Long-pec, RNA in situ); (Pharyngula:High-pec, RNA in situ)
- myca: (Pharyngula:High-pec, RNA in situ); (Pharyngula:Prim-15, RNA in situ); 2 more
- myf5: (Hatching:Long-pec, RNA in situ) PMID:17007832; (Pharyngula:Prim-25, RNA in situ) PMID:19409884; 1 more
- myf6: (Hatching:Long-pec, RNA in situ) PMID:17638597; (Larval:Protruding-mouth, RNA in situ) PMID:17638597
- myhz1.1: (Hatching:Long-pec, RNA in situ); (Pharyngula:High-pec, RNA in situ)
- myhz2: (Pharyngula:High-pec, RNA in situ); (Hatching:Long-pec, RNA in situ)
- myl1: (Hatching:Long-pec, RNA in situ); (Larval:Day 5, RNA in situ); 1 more
- myl4: (Hatching:Long-pec, RNA in situ); (Pharyngula:High-pec, RNA in situ)
- mylpfa: (Hatching:Long-pec, RNA in situ); (Pharyngula:High-pec, RNA in situ)
- myod1: (Hatching:Pec-fin, RNA in situ) PMID:23840804; (Hatching:Long-pec, RNA in situ) PMID:20885977; 4 more
- myog: (Larval:Protruding-mouth, RNA in situ) PMID:23760954; (Hatching:Long-pec, RNA in situ) PMID:17007832; 6 more
- myom1a: (Hatching:Long-pec, RNA in situ); (Pharyngula:High-pec, RNA in situ)
- naa10: (Hatching:Long-pec, RNA in situ); (Pharyngula:High-pec, RNA in situ)
- nap1l1: (Pharyngula:High-pec, RNA in situ); (Hatching:Long-pec, RNA in situ); 2 more
- nap1l4a: (Pharyngula:Prim-15, RNA in situ); (Pharyngula:High-pec, RNA in situ); 2 more
- ndufa2: (Hatching:Long-pec, RNA in situ); (Pharyngula:High-pec, RNA in situ)
- ndufa7: (Hatching:Long-pec, RNA in situ); (Pharyngula:High-pec, RNA in situ)
- ndufa9a: (Pharyngula:High-pec, RNA in situ); (Hatching:Long-pec, RNA in situ)
- ndufb11: (Hatching:Long-pec, RNA in situ); (Pharyngula:High-pec, RNA in situ)
- ndufb4: (Hatching:Long-pec, RNA in situ); (Pharyngula:High-pec, RNA in situ)
- ndufs7: (Pharyngula:Prim-25, RNA in situ); (Hatching:Long-pec, RNA in situ); 2 more
- ndufv1 (NADH:ubiquinone oxidoreductase core subunit V1): (Pharyngula:High-pec, RNA in situ); (Hatching:Long-pec, RNA in situ)
- neb: (Hatching:Long-pec, RNA in situ); (Pharyngula:High-pec, RNA in situ); 1 more
- neo1a: (Pharyngula:High-pec, RNA in situ); (Pharyngula:Prim-15, RNA in situ); 2 more
- nexn: (Pharyngula:High-pec, RNA in situ); (Hatching:Long-pec, RNA in situ)
- nln: (Hatching:Long-pec, RNA in situ); (Pharyngula:High-pec, RNA in situ)
- nop2: (Pharyngula:Prim-25, RNA in situ); (Pharyngula:Prim-15, RNA in situ)
- notch2: (Pharyngula:High-pec, RNA in situ); (Hatching:Long-pec, RNA in situ)
- npepps: (Pharyngula:High-pec, RNA in situ); (Hatching:Long-pec, RNA in situ)
- npm1a: (Hatching:Long-pec, RNA in situ); (Pharyngula:High-pec, RNA in situ); 2 more
- npm3: (Pharyngula:Prim-25, RNA in situ); (Pharyngula:Prim-15, RNA in situ)
- nr4a1: (Pharyngula:High-pec, RNA in situ); (Hatching:Long-pec, RNA in situ)
- oclna: (Hatching:Long-pec, RNA in situ); (Pharyngula:High-pec, RNA in situ)
- ogdha: (Hatching:Long-pec, RNA in situ); (Pharyngula:High-pec, RNA in situ)
- p3h1: (Hatching:Long-pec, RNA in situ); (Pharyngula:High-pec, RNA in situ)
- pa2g4a: (Pharyngula:Prim-25, RNA in situ); (Hatching:Long-pec, RNA in situ); 2 more
- pabpc4: (Pharyngula:High-pec, RNA in situ); (Hatching:Long-pec, RNA in situ)
- pacsin3: (Pharyngula:Prim-15, RNA in situ); (Pharyngula:Prim-25, RNA in situ); 2 more
- padi2: (Hatching:Long-pec, RNA in situ); (Pharyngula:High-pec, RNA in situ)
- pah: (Hatching:Long-pec, RNA in situ); (Pharyngula:High-pec, RNA in situ)
- pak1: (Hatching:Long-pec, RNA in situ); (Pharyngula:Prim-15, RNA in situ); 2 more
- pak2a: (Pharyngula:Prim-25, RNA in situ); (Hatching:Long-pec, RNA in situ); 2 more
- pald1a: (Pharyngula:High-pec, RNA in situ); (Hatching:Long-pec, RNA in situ)
- pals2a: (Pharyngula:High-pec, RNA in situ); (Hatching:Long-pec, RNA in situ)
- papss2b: (Hatching:Long-pec, RNA in situ); (Pharyngula:High-pec, RNA in situ)
- park7: (Hatching:Long-pec, RNA in situ); (Pharyngula:High-pec, RNA in situ)
- pbdc1: (Pharyngula:Prim-15, RNA in situ); (Pharyngula:Prim-25, RNA in situ)
- pccb: (Hatching:Long-pec, RNA in situ); (Pharyngula:High-pec, RNA in situ)
- pck1: (Pharyngula:Prim-25, RNA in situ); (Pharyngula:High-pec, RNA in situ); 2 more
- pcnt: (Pharyngula:Prim-25, RNA in situ); (Hatching:Long-pec, RNA in situ); 2 more
- pdcd11: (Pharyngula:Prim-15, RNA in situ); (Pharyngula:Prim-25, RNA in situ)
- pdha1a: (Pharyngula:High-pec, RNA in situ); (Hatching:Long-pec, RNA in situ)
- pdhb: (Pharyngula:High-pec, RNA in situ); (Hatching:Long-pec, RNA in situ)
- pdia3: (Pharyngula:High-pec, RNA in situ); (Hatching:Long-pec, RNA in situ)
- pdia5: (Pharyngula:High-pec, RNA in situ); (Pharyngula:Prim-15, RNA in situ); 2 more
- pdia6: (Hatching:Long-pec, RNA in situ); (Pharyngula:High-pec, RNA in situ)
- pdlim5b: (Pharyngula:Prim-25, RNA in situ); (Pharyngula:Prim-15, RNA in situ); 2 more
- pdss1: (Pharyngula:High-pec, RNA in situ); (Hatching:Long-pec, RNA in situ)
- pes1 (pescadillo ribosomal biogenesis factor 1): (Hatching:Long-pec, RNA in situ); (Pharyngula:High-pec, RNA in situ)
- pfkma (phosphofructokinase, muscle a): (Hatching:Long-pec, RNA in situ); (Pharyngula:High-pec, RNA in situ)
- pfn1: (Pharyngula:High-pec, RNA in situ); (Hatching:Long-pec, RNA in situ)
- pgam2: (Hatching:Long-pec, RNA in situ); (Pharyngula:High-pec, RNA in situ)
- phb1: (Pharyngula:High-pec, RNA in situ); (Hatching:Long-pec, RNA in situ)
- phc2a (polyhomeotic homolog 2a (Drosophila)): (Pharyngula:Prim-25, RNA in situ); (Pharyngula:Prim-15, RNA in situ)
- phlda2: (Pharyngula:High-pec, RNA in situ); (Hatching:Long-pec, RNA in situ)
- pif1 (PIF1 5'-to-3' DNA helicase homolog (S. cerevisiae)): (Pharyngula:Prim-25, RNA in situ); (Pharyngula:Prim-15, RNA in situ)
- pik3c2a: (Hatching:Long-pec, RNA in situ); (Pharyngula:Prim-25, RNA in situ); 2 more
- pinx1: (Pharyngula:High-pec, RNA in situ); (Hatching:Long-pec, RNA in situ); 2 more
- pip4k2ca: (Pharyngula:High-pec, RNA in situ); (Hatching:Long-pec, RNA in situ)
- pkmb: (Hatching:Long-pec, RNA in situ); (Pharyngula:High-pec, RNA in situ)
- plaa (phospholipase A2-activating protein): (Hatching:Long-pec, RNA in situ); (Pharyngula:Prim-15, RNA in situ); 2 more
- plk1: (Hatching:Long-pec, RNA in situ); (Pharyngula:High-pec, RNA in situ)
- plod3 (procollagen-lysine, 2-oxoglutarate 5-dioxygenase 3): (Pharyngula:High-pec, RNA in situ); (Hatching:Long-pec, RNA in situ)
- pmm2: (Pharyngula:High-pec, RNA in situ); (Hatching:Long-pec, RNA in situ)
- pola1: (Pharyngula:Prim-15, RNA in situ); (Pharyngula:Prim-25, RNA in situ)
- polr1a: (Pharyngula:Prim-15, RNA in situ); (Pharyngula:Prim-25, RNA in situ)
- polr1b: (Pharyngula:High-pec, RNA in situ); (Hatching:Long-pec, RNA in situ)
- polr3gla: (Hatching:Long-pec, RNA in situ); (Pharyngula:High-pec, RNA in situ)
- ppan: (Pharyngula:Prim-15, RNA in situ); (Pharyngula:Prim-25, RNA in situ)
- ppargc1a: (Hatching:Long-pec, RNA in situ); (Pharyngula:High-pec, RNA in situ)
- ppdpfa: (Pharyngula:High-pec, RNA in situ); (Hatching:Long-pec, RNA in situ)
- ppib: (Hatching:Long-pec, RNA in situ); (Pharyngula:Prim-25, RNA in situ); 2 more
- ppl: (Pharyngula:High-pec, RNA in situ); (Hatching:Long-pec, RNA in situ)
- ppm1g: (Pharyngula:Prim-25, RNA in situ); (Hatching:Long-pec, RNA in situ); 2 more
- ppp1r13ba (protein phosphatase 1, regulatory subunit 13Ba): (Pharyngula:High-pec, RNA in situ); (Hatching:Long-pec, RNA in situ)
- ppp1r14bb: (Pharyngula:High-pec, RNA in situ); (Hatching:Long-pec, RNA in situ)
- ppp3cca (protein phosphatase 3, catalytic subunit, gamma isozyme, a): (Pharyngula:High-pec, RNA in situ); (Hatching:Long-pec, RNA in situ)
- pprc1: (Hatching:Long-pec, RNA in situ); (Pharyngula:High-pec, RNA in situ)
- prdm1a: (Hatching:Long-pec, RNA in situ) PMID:15623803; (Larval:Day 5, RNA in situ) PMID:15623803; 1 more
- prdx2: (Pharyngula:Prim-25, RNA in situ); (Pharyngula:High-pec, RNA in situ); 2 more
- prdx3: (Pharyngula:Prim-25, RNA in situ); (Pharyngula:Prim-15, RNA in situ); 2 more
- prdx5: (Hatching:Long-pec, RNA in situ); (Pharyngula:High-pec, RNA in situ)
- prelid3b: (Hatching:Long-pec, RNA in situ); (Pharyngula:High-pec, RNA in situ)
- prickle2b: (Pharyngula:High-pec, RNA in situ); (Pharyngula:Prim-15, RNA in situ); 2 more
- prim1: (Hatching:Long-pec, RNA in situ); (Pharyngula:Prim-25, RNA in situ); 2 more
- prkaa1: (Pharyngula:Prim-25, RNA in situ); (Pharyngula:Prim-15, RNA in situ)
- prkcba (protein kinase C, beta a): (Hatching:Long-pec, RNA in situ); (Pharyngula:High-pec, RNA in situ)
- prrx1a: (Pharyngula:Prim-15, RNA in situ); (Pharyngula:High-pec, RNA in situ); 2 more
- psip1a: (Pharyngula:High-pec, RNA in situ); (Larval:Day 5, RNA in situ); 1 more
- ptbp1b (polypyrimidine tract binding protein 1b): (Pharyngula:High-pec, RNA in situ); (Pharyngula:Prim-25, RNA in situ); 2 more
- ptpn12: (Pharyngula:Prim-15, RNA in situ); (Pharyngula:Prim-25, RNA in situ)
- ptprk: (Pharyngula:Prim-15, RNA in situ); (Pharyngula:Prim-25, RNA in situ)
- ptprma: (Hatching:Long-pec, RNA in situ); (Pharyngula:High-pec, RNA in situ)
- pvalb4: (Larval:Day 5, RNA in situ)
- pwp2h: (Hatching:Long-pec, RNA in situ); (Pharyngula:High-pec, RNA in situ); 2 more
- pygma: (Larval:Day 5, RNA in situ); (Pharyngula:High-pec, RNA in situ); 1 more
- qkia: (Pharyngula:Prim-25, RNA in situ); (Hatching:Long-pec, RNA in situ); 2 more
- rab13: (Hatching:Long-pec, RNA in situ); (Pharyngula:High-pec, RNA in situ)
- rabac1: (Pharyngula:High-pec, RNA in situ); (Hatching:Long-pec, RNA in situ)
- rapsn: (Hatching:Long-pec, RNA in situ); (Pharyngula:High-pec, RNA in situ)
- rasgef1ba: (Pharyngula:High-pec, RNA in situ); (Hatching:Long-pec, RNA in situ)
- rasl11a: (Pharyngula:High-pec, RNA in situ); (Hatching:Long-pec, RNA in situ)
- rbfox1l: (Pharyngula:High-pec, RNA in situ) PMID:21925157
- rcc1: (Pharyngula:Prim-15, RNA in situ); (Pharyngula:Prim-25, RNA in situ)
- rfc3: (Pharyngula:Prim-25, RNA in situ); (Pharyngula:Prim-15, RNA in situ); 2 more
- rgmd: (Pharyngula:High-pec, RNA in situ); (Hatching:Long-pec, RNA in situ)
- ripk4: (Hatching:Long-pec, RNA in situ); (Pharyngula:High-pec, RNA in situ); 2 more
- rnd3a: (Pharyngula:Prim-25, RNA in situ); (Hatching:Long-pec, RNA in situ); 2 more
- robo3: (Pharyngula:High-pec, RNA in situ); (Hatching:Long-pec, RNA in situ)
- rpa3: (Pharyngula:Prim-25, RNA in situ); (Pharyngula:Prim-15, RNA in situ)
- rras2 (RAS related 2): (Hatching:Long-pec, RNA in situ); (Pharyngula:High-pec, RNA in situ)
- rrm1: (Pharyngula:Prim-25, RNA in situ); (Hatching:Long-pec, RNA in situ); 2 more
- rrm2: (Pharyngula:Prim-15, RNA in situ); (Pharyngula:Prim-25, RNA in situ); 2 more
- rrp1: (Pharyngula:Prim-25, RNA in situ); (Hatching:Long-pec, RNA in situ); 2 more
- rrp12: (Pharyngula:Prim-25, RNA in situ); (Pharyngula:High-pec, RNA in situ); 2 more
- rrp36: (Pharyngula:Prim-25, RNA in situ); (Pharyngula:Prim-15, RNA in situ)
- rrs1: (Pharyngula:High-pec, RNA in situ); (Pharyngula:Prim-15, RNA in situ); 2 more
- sall4: (Pharyngula:Prim-15, RNA in situ); (Pharyngula:Prim-25, RNA in situ); 2 more
- sars1: (Hatching:Long-pec, RNA in situ); (Pharyngula:High-pec, RNA in situ)
- sb:cb1018 (sb:cb1018): (Pharyngula:Prim-15, RNA in situ); (Pharyngula:Prim-25, RNA in situ); 2 more
- sb:cb166: (Hatching:Long-pec, RNA in situ); (Pharyngula:High-pec, RNA in situ)
- sb:cb172: (Hatching:Long-pec, RNA in situ); (Pharyngula:High-pec, RNA in situ)
- sb:cb176: (Pharyngula:High-pec, RNA in situ); (Pharyngula:Prim-25, RNA in situ); 2 more
- sb:cb215: (Hatching:Long-pec, RNA in situ); (Pharyngula:High-pec, RNA in situ)
- sb:cb222: (Hatching:Long-pec, RNA in situ); (Pharyngula:High-pec, RNA in situ)
- sb:cb226: (Hatching:Long-pec, RNA in situ); (Pharyngula:High-pec, RNA in situ)
- sb:cb234: (Pharyngula:Prim-15, RNA in situ); (Pharyngula:High-pec, RNA in situ); 2 more
- sb:cb247: (Hatching:Long-pec, RNA in situ); (Pharyngula:High-pec, RNA in situ); 2 more
- sb:cb306: (Hatching:Long-pec, RNA in situ); (Pharyngula:High-pec, RNA in situ)
- sb:cb319: (Pharyngula:High-pec, RNA in situ); (Hatching:Long-pec, RNA in situ)
- sb:cb429: (Hatching:Long-pec, RNA in situ); (Pharyngula:High-pec, RNA in situ)
- sb:cb492: (Hatching:Long-pec, RNA in situ); (Pharyngula:High-pec, RNA in situ); 2 more
- sb:cb597: (Pharyngula:Prim-15, RNA in situ); (Pharyngula:Prim-25, RNA in situ)
- sb:cb62: (Pharyngula:High-pec, RNA in situ); (Hatching:Long-pec, RNA in situ)
- sb:cb67: (Hatching:Long-pec, RNA in situ); (Pharyngula:High-pec, RNA in situ)
- sb:cb793: (Pharyngula:Prim-25, RNA in situ); (Pharyngula:Prim-15, RNA in situ)
- sb:cb878: (Pharyngula:High-pec, RNA in situ); (Hatching:Long-pec, RNA in situ)
- sb:eu700: (Hatching:Long-pec, RNA in situ); (Pharyngula:High-pec, RNA in situ)
- scpep1: (Pharyngula:High-pec, RNA in situ); (Hatching:Long-pec, RNA in situ)
- sdc2: (Pharyngula:Prim-15, RNA in situ); (Pharyngula:High-pec, RNA in situ); 2 more
- sdha: (Hatching:Long-pec, RNA in situ); (Pharyngula:High-pec, RNA in situ)
- sec13: (Pharyngula:Prim-25, RNA in situ); (Pharyngula:High-pec, RNA in situ); 2 more
- sec31a: (Pharyngula:High-pec, RNA in situ); (Hatching:Long-pec, RNA in situ)
- selenof: (Hatching:Long-pec, RNA in situ); (Pharyngula:High-pec, RNA in situ)
- selenoh: (Hatching:Long-pec, RNA in situ); (Pharyngula:High-pec, RNA in situ); 2 more
- selenon: (Pharyngula:High-pec, RNA in situ); (Pharyngula:Prim-15, RNA in situ); 2 more
- selenot1a: (Hatching:Long-pec, RNA in situ); (Pharyngula:High-pec, RNA in situ)
- selenow1: (Hatching:Long-pec, RNA in situ); (Pharyngula:High-pec, RNA in situ)
- sephs3: (Pharyngula:Prim-15, RNA in situ); (Pharyngula:Prim-25, RNA in situ)
- septin9a (septin 9a): (Hatching:Long-pec, RNA in situ); (Pharyngula:Prim-15, RNA in situ); 2 more
- serpinh1b: (Pharyngula:High-pec, RNA in situ); (Hatching:Long-pec, RNA in situ)
- setd6: (Pharyngula:High-pec, RNA in situ); (Hatching:Long-pec, RNA in situ)
- sgcd: (Pharyngula:High-pec, RNA in situ) PMID:16650823; (Larval:Protruding-mouth, RNA in situ) PMID:16650823; 5 more
- sgcg: (Pharyngula:High-pec, RNA in situ); (Hatching:Long-pec, RNA in situ)
- sh3gl1b: (Pharyngula:High-pec, RNA in situ); (Hatching:Long-pec, RNA in situ)
- shdb: (Pharyngula:High-pec, RNA in situ); (Hatching:Long-pec, RNA in situ)
- shha: (Pharyngula:High-pec, RNA in situ) PMID:15617692
- shisa2a: (Pharyngula:Prim-15, RNA in situ); (Pharyngula:High-pec, RNA in situ); 2 more
- si:ch211-170d8.2: (Hatching:Long-pec, RNA in situ); (Pharyngula:High-pec, RNA in situ)
- si:ch211-197h24.9: (Pharyngula:Prim-25, RNA in situ); (Pharyngula:Prim-15, RNA in situ)
- si:ch211-204c21.1: (Pharyngula:Prim-15, RNA in situ); (Pharyngula:Prim-25, RNA in situ)
- skp2: (Pharyngula:Prim-25, RNA in situ); (Pharyngula:Prim-15, RNA in situ); 2 more
- slbp: (Pharyngula:Prim-15, RNA in situ); (Pharyngula:Prim-25, RNA in situ)
- slc16a1b: (Pharyngula:Prim-25, RNA in situ); (Hatching:Long-pec, RNA in situ); 2 more
- slc17a9b: (Pharyngula:High-pec, RNA in situ); (Hatching:Long-pec, RNA in situ)
- slc25a3a: (Pharyngula:High-pec, RNA in situ); (Hatching:Long-pec, RNA in situ)
- slc25a55a: (Pharyngula:High-pec, RNA in situ); (Hatching:Long-pec, RNA in situ)
- slc43a1a: (Pharyngula:Prim-15, RNA in situ); (Pharyngula:Prim-25, RNA in situ); 2 more
- slc52a3-2b: (Pharyngula:High-pec, RNA in situ); (Hatching:Long-pec, RNA in situ)
- slirp: (Hatching:Long-pec, RNA in situ); (Pharyngula:High-pec, RNA in situ)
- smc2: (Pharyngula:High-pec, RNA in situ); (Hatching:Long-pec, RNA in situ); 2 more
- smc4: (Pharyngula:Prim-15, RNA in situ); (Hatching:Long-pec, RNA in situ); 2 more
- smyd1a: (Hatching:Long-pec, RNA in situ); (Pharyngula:High-pec, RNA in situ)
- smyd1b (SET and MYND domain containing 1b): (Hatching:Long-pec, RNA in situ) PMID:17048253
- snai1a (snail family zinc finger 1a): (Pharyngula:Prim-25, RNA in situ); (Pharyngula:High-pec, RNA in situ); 3 more
- snai2: (Pharyngula:High-pec, RNA in situ); (Hatching:Long-pec, RNA in situ); 2 more
- snu13b: (Pharyngula:Prim-25, RNA in situ); (Pharyngula:Prim-15, RNA in situ)
- socs1a: (Hatching:Long-pec, RNA in situ); (Larval:Day 5, RNA in situ); 1 more
- sod2: (Hatching:Long-pec, RNA in situ); (Pharyngula:High-pec, RNA in situ)
- sox11a: (Pharyngula:Prim-15, RNA in situ); (Pharyngula:Prim-25, RNA in situ)
- sp8a: (Pharyngula:Prim-25, RNA in situ); (Pharyngula:Prim-15, RNA in situ)
- spag1a: (Pharyngula:Prim-15, RNA in situ); (Pharyngula:Prim-25, RNA in situ)
- spi1b: (Pharyngula:High-pec, RNA in situ); (Hatching:Long-pec, RNA in situ)
- spon1b: (Hatching:Long-pec, RNA in situ); (Pharyngula:High-pec, RNA in situ)
- spry4: (Pharyngula:Prim-25, RNA in situ); (Hatching:Long-pec, RNA in situ); 2 more
- src: (Pharyngula:High-pec, RNA in situ); (Hatching:Long-pec, RNA in situ)
- ssb (small RNA binding exonuclease protection factor La): (Hatching:Long-pec, RNA in situ); (Pharyngula:Prim-15, RNA in situ); 2 more
- ssr1: (Pharyngula:High-pec, RNA in situ); (Hatching:Long-pec, RNA in situ)
- stac3: (Pharyngula:High-pec, RNA in situ); (Hatching:Long-pec, RNA in situ)
- stmn1a: (Hatching:Long-pec, RNA in situ); (Pharyngula:Prim-15, RNA in situ); 2 more
- stox1: (Pharyngula:Prim-15, RNA in situ); (Pharyngula:High-pec, RNA in situ); 2 more
- suclg1: (Hatching:Long-pec, RNA in situ); (Pharyngula:High-pec, RNA in situ)
- sult6b1: (Hatching:Long-pec, RNA in situ); (Pharyngula:Prim-25, RNA in situ); 2 more
- surf4l (surfeit 4, like): (Pharyngula:High-pec, RNA in situ); (Hatching:Long-pec, RNA in situ); 2 more
- svila: (Hatching:Long-pec, RNA in situ); (Pharyngula:High-pec, RNA in situ)
- svopl: (Hatching:Long-pec, RNA in situ); (Pharyngula:High-pec, RNA in situ)
- synpo2lb: (Hatching:Long-pec, RNA in situ); (Pharyngula:High-pec, RNA in situ); 1 more
- tacc3: (Pharyngula:High-pec, RNA in situ); (Hatching:Long-pec, RNA in situ)
- tcea3: (Pharyngula:High-pec, RNA in situ); (Hatching:Long-pec, RNA in situ)
- tdrd7b: (Pharyngula:Prim-15, RNA in situ); (Pharyngula:Prim-25, RNA in situ)
- tead3a: (Pharyngula:Prim-25, RNA in situ); (Hatching:Long-pec, RNA in situ); 2 more
- tecrb: (Pharyngula:High-pec, RNA in situ); (Hatching:Long-pec, RNA in situ)
- tenm3 (teneurin transmembrane protein 3): (Pharyngula:High-pec, RNA in situ); (Hatching:Long-pec, RNA in situ); 2 more
- thumpd3: (Hatching:Long-pec, RNA in situ); (Pharyngula:High-pec, RNA in situ); 2 more
- timcc: (Pharyngula:Prim-25, RNA in situ); (Hatching:Long-pec, RNA in situ); 2 more
- timm50: (Pharyngula:Prim-25, RNA in situ); (Pharyngula:High-pec, RNA in situ); 2 more
- tk1: (Pharyngula:Prim-15, RNA in situ); (Pharyngula:Prim-25, RNA in situ)
- tln1 (talin 1): (Hatching:Long-pec, RNA in situ); (Pharyngula:High-pec, RNA in situ)
- tma7 (translation machinery associated 7 homolog): (Pharyngula:Prim-15, RNA in situ); (Pharyngula:Prim-25, RNA in situ)
- tmed9: (Hatching:Long-pec, RNA in situ); (Pharyngula:Prim-15, RNA in situ); 2 more
- tnnc1b: (Hatching:Long-pec, RNA in situ); (Pharyngula:High-pec, RNA in situ); 2 more
- tnni2a.3: (Larval:Day 5, RNA in situ)
- tnnt2c: (Pharyngula:High-pec, RNA in situ); (Hatching:Long-pec, RNA in situ)
- tnnt3a: (Hatching:Long-pec, RNA in situ); (Pharyngula:High-pec, RNA in situ)
- tnnt3b: (Pharyngula:High-pec, RNA in situ); (Hatching:Long-pec, RNA in situ)
- tob1a: (Pharyngula:High-pec, RNA in situ); (Hatching:Long-pec, RNA in situ)
- tomm70: (Pharyngula:Prim-15, RNA in situ); (Pharyngula:Prim-25, RNA in situ)
- tpm2: (Hatching:Long-pec, RNA in situ); (Pharyngula:High-pec, RNA in situ)
- tpm3 (tropomyosin 3): (Pharyngula:High-pec, RNA in situ); (Hatching:Long-pec, RNA in situ)
- tpma: (Larval:Day 5, RNA in situ); (Hatching:Long-pec, RNA in situ); 1 more
- traf4a: (Pharyngula:High-pec, RNA in situ) PMID:15749085
- tram1: (Hatching:Long-pec, RNA in situ); (Pharyngula:Prim-25, RNA in situ); 2 more
- trdn: (Pharyngula:High-pec, RNA in situ); (Hatching:Long-pec, RNA in situ)
- trim55a: (Pharyngula:High-pec, RNA in situ); (Hatching:Long-pec, RNA in situ)
- trim63a: (Hatching:Long-pec, RNA in situ); (Pharyngula:High-pec, RNA in situ)
- trim71: (Pharyngula:Prim-15, RNA in situ); (Pharyngula:Prim-25, RNA in situ)
- trip11: (Pharyngula:High-pec, RNA in situ); (Hatching:Long-pec, RNA in situ)
- trmt2a: (Pharyngula:Prim-25, RNA in situ); (Pharyngula:Prim-15, RNA in situ)
- ttn.1: (Hatching:Long-pec, RNA in situ); (Pharyngula:High-pec, RNA in situ); 1 more
- ttn.2 (titin, tandem duplicate 2): (Pharyngula:High-pec, RNA in situ); (Larval:Day 5, RNA in situ); 1 more
- txnipa (thioredoxin interacting protein a): (Pharyngula:Prim-25, RNA in situ); (Pharyngula:Prim-15, RNA in situ); 2 more
- txnrd3: (Pharyngula:Prim-15, RNA in situ); (Hatching:Long-pec, RNA in situ); 2 more
- tyms: (Pharyngula:High-pec, RNA in situ); (Hatching:Long-pec, RNA in situ); 2 more
- uap1: (Hatching:Long-pec, RNA in situ); (Pharyngula:High-pec, RNA in situ)
- ubtfl: (Pharyngula:High-pec, RNA in situ); (Hatching:Long-pec, RNA in situ)
- unc45b: (Hatching:Long-pec, RNA in situ); (Hatching:Long-pec, RNA in situ) PMID:23144999; 2 more
- uqcc2: (Pharyngula:Prim-25, RNA in situ); (Hatching:Long-pec, RNA in situ); 2 more
- vash2: (Hatching:Long-pec, RNA in situ); (Pharyngula:High-pec, RNA in situ)
- vcla: (Larval:Day 5, immunohistochemistry) PMID:23840804
- vdac3: (Pharyngula:High-pec, RNA in situ); (Hatching:Long-pec, RNA in situ)
- vgll4l: (Pharyngula:High-pec, RNA in situ); (Hatching:Long-pec, RNA in situ)
- wdr12: (Pharyngula:High-pec, RNA in situ); (Hatching:Long-pec, RNA in situ)
- wdr75: (Pharyngula:Prim-25, RNA in situ); (Pharyngula:Prim-15, RNA in situ)
- wls: (Pharyngula:Prim-15, RNA in situ); (Pharyngula:Prim-25, RNA in situ)
- xirp2a (xin actin binding repeat containing 2a): (Pharyngula:High-pec, RNA in situ); (Hatching:Long-pec, RNA in situ)
- yap1: (Pharyngula:High-pec, RNA in situ); (Hatching:Long-pec, RNA in situ)
- yars1: (Pharyngula:Prim-25, RNA in situ); (Pharyngula:Prim-15, RNA in situ)
- zbtb16a: (Hatching:Long-pec, RNA in situ); (Pharyngula:Prim-25, RNA in situ); 2 more
- zdhhc8b: (Pharyngula:Prim-15, RNA in situ); (Pharyngula:Prim-25, RNA in situ)
- zfp36l1a: (Hatching:Long-pec, RNA in situ); (Pharyngula:High-pec, RNA in situ)
- zgc:101858: (Hatching:Long-pec, RNA in situ); (Pharyngula:High-pec, RNA in situ)
- zgc:103586: (Pharyngula:High-pec, RNA in situ); (Hatching:Long-pec, RNA in situ)
- zgc:110181: (Pharyngula:High-pec, RNA in situ); (Hatching:Long-pec, RNA in situ); 1 more
- zgc:112052: (Pharyngula:Prim-15, RNA in situ); (Hatching:Long-pec, RNA in situ); 2 more
- zgc:113518: (Hatching:Long-pec, RNA in situ); (Pharyngula:High-pec, RNA in situ)
- zgc:63569: (Hatching:Long-pec, RNA in situ); (Pharyngula:High-pec, RNA in situ)
- zgc:66156: (Pharyngula:High-pec, RNA in situ); (Larval:Day 5, RNA in situ); 1 more
- zgc:66479: (Pharyngula:High-pec, RNA in situ); (Hatching:Long-pec, RNA in situ); 2 more
- zgc:91999 (zgc:91999): (Pharyngula:High-pec, RNA in situ); (Hatching:Long-pec, RNA in situ)
- zgc:92429: (Hatching:Long-pec, RNA in situ); (Pharyngula:High-pec, RNA in situ)
- znf703: (Hatching:Long-pec, RNA in situ); (Pharyngula:High-pec, RNA in situ)

Further genes annotated to more specific terms (2):
- pax3a (paired box 3a)
- pax3b (paired box 3b)
